# chemical compound excretion: decreased (isoamyl acetate)

Organism: Saccharomyces cerevisiae S288C
Source: Saccharomyces Genome Database phenotype annotations

Genes whose perturbation gives this phenotype (2):
- ATF1 (alcohol O-acetyltransferase): null, classical genetics, relative levels reduced to 20% that of the wildtype control; null, classical genetics, relative levels reduced to 16% that of the wildtype control PMID:12957907
- ATF2 (alcohol O-acetyltransferase): null, classical genetics, 18% decrease relative to wildtype PMID:12957907

Parent terms: is a chemical compound excretion: decreased
